# renal tuberculosis

Organism: Rattus norvegicus
Source: Rat Genome Database disease ontology annotations
Evidence codes: ISO sequence orthology

An urogenital tuberculosis that results in formation of granulomas located in kidney.

Genes annotated directly (1):
- Il4r (interleukin 4 receptor): ISO PMID:19548368; ISO PMID:21251883

Identifier: DOID:9733
Synonyms: Renal Tuberculoses; tuberculosis of kidney
Parent terms: is a urogenital tuberculosis; is a kidney disease
